# translation elongation factor binding

Organism: Gallus gallus
Source: Gene Ontology annotations
Aspect: molecular function
Evidence codes: IBA biological aspect of ancestor; IEA electronic annotation; ISS sequence or structural similarity

Binding to a translation elongation factor, any polypeptide factor involved in the peptide elongation in ribosome-mediated translation.

Genes annotated directly (4):
- HABP4 (hyaluronan binding protein 4): enables, ISS
- HSF1 (heat shock transcription factor 1): enables, IEA
- SERBP1 (SERPINE1 mRNA binding protein 1): enables, IEA
- ZPR1 (ZPR1 zinc finger): enables, IBA

Identifier: GO:0061770
Parent terms: is a protein binding
